Organism: Homo sapiens
Source: Harmonizome dataset GO Biological Process Annotations 2025
Set type: biological process
Association: gene-biological process associations from curated gene annotations
Measurement: association by literature curation

Genes (43):
STIL, NKX2-5, SHH, SOX18, MMP21, FOXN4, VANGL2, TGFBR2, SOX17, DNAAF1, MEF2C, HAND1, AHI1, BBS7, DLL1, CCDC40, IHH, TBX2, DNAAF19, GATA4, MKKS, SRF, BBS5, DVL1, NDRG4,
DVL2, SETDB2, TBX20, FOXH1, NOTCH1, SMOX, MICAL2, ZIC3, DAND5, MESP1, CCDC39, FOLR2, PRKD2, APLNR, CER1, MEGF8, ENG, NPHP3

Set: determination of heart left/right asymmetry
Determination of the asymmetric location of the heart with respect to the left and right halves of the organism. (Gene Ontology, GO_0061371)
Link: http://amigo.geneontology.org/amigo/term/GO:0061371
